Term: brachial plexus neuropathy
Species: Homo sapiens
Database: DISEASES (Jensen lab), knowledge channel; confidence from 1 to 5
Description: A peripheral nervous system disease that is characterized by damage to nerves in the upper shoulder of the brachial plexus, an area where nerves from the spinal cord branch into the arm nerves.
Identifier: DOID:3690
Synonyms: brachial plexopathies; Brachial Plexopathy; Brachial Plexus Disease; brachial plexus diseases; Brachial Plexus Disorder; brachial plexus disorders
Parent terms: is a neuropathy
Child terms with annotated genes: amyotrophic neuralgia (1)

Genes annotated directly (1):
- SEPTIN9 (septin 9): confidence 5, MedlinePlus
